Organism: Homo sapiens
Source: ENCODE eCLIP, as collected in the RBP Gene Set Collection v1.0
Content: genes whose RNA carries reproducible eCLIP peaks of the protein in the named cell line

Bound RNAs (1846):
CREB1 EXOC3L2 C1orf122 MCM7 EED ZNF605 FAM222B MIRLET7A1HG SCARNA17 TBKBP1 GATAD2A ORMDL3 PPP2CB RCC1 GATA2-AS1 ELOC POLR3E AP1S1 AKIRIN1 LINC00963 LONP1 DPP9 PFKL PRRC2B PDIA4
NUP98 NIPA1 CCNDBP1 GANAB SLC38A10 UBE2D3 AJM1 TMSB4X TRABD TMEM91 FAR1 USP36 AHCTF1 CORO2A STRIP2 PNMT SEMA7A SYNGAP1 MNMIP1 CALM3 TRAF2 PIP4K2B WDR1 ADAMTSL4 ELF4
SAMD5 BCL6 CSNK1G1 TRIM41 NKRF FGF2 NSUN2 KAT8 ADAM10 HMGB2 SHROOM1 SLC39A10 GSE1 MBNL1 ERCC1 TMEM214 MYO19 AKT1 TRIM14 HSPG2 PIGS PICALM MGAT4B NCDN PGBD2
KDM4A DLG5 POLRMT PRR5-ARHGAP8 RAN KNOP1 BANF1 TBPL1 GTPBP3 SMAD6 TBL1X RNASET2 ARHGAP6 SLX9 ARHGAP39 SH2B1 ING1 TRPM7 SYMPK AIG1 ZNF444 TRAPPC3 MBD3 EPIC1 NSD3
ARPC4 CERS2 BTNL9 RHOH MYL6B SLC25A37 RASA2 XPO1 CHD7 EEF2 ARHGAP19-SLIT1 CHTF8 LINC01606 SETD1A RFX7 DBN1 SLC22A5 ZNHIT1 SERPINH1 PDLIM7 IGF2R UBTF TBC1D24 FSCN1 NUMBL
NORAD SLC6A6 CHD4 TM9SF4 FBXL19 NHSL3 HIPK2 S100A13 BID ARHGEF2 EXD3 PLEC LARP1 RPS6KA3 CAPN1 KLHDC4 MRPL28 UBXN6 WDR20 OGA DOT1L AQP3 CBX5 TRIR MTPN
CBFA2T3 SAR1A QPRT CHD1-DT FAM228B CFL1 CNOT12 RBCK1 RUSC1 SCAF8 MED16 TGFBR1 TFG SLC27A4 SRRM2 BIRC6 CD2AP ZNF692 NLGN2 ZBTB7B USP22 TSLIG3B KPTN PRPF40B ZZZ3
MAFK NFATC1 ARID3A LIG4 PPP2R2D TJAP1 KCTD7 PGAM5 ZNF770 TGFB1 CDK17 RAB5IF RABL6 C19orf47 CKS2 UBE2M GFPT1 MDM2 CNN2 RABEP1 MATCAP1 NEAT1 XPC SCARB1 HSPA4
BNIP3 CDK12 PANK4 DSCR4 GATA2 ZFPM2 SCNN1D IP6K1 LINC01234 GPS1 TMEM181 ACVR1B LYPLA2 TTC3 P2RX6 UBQLN4 FLNA ZMIZ2 SUZ12 PHF14 DESI1 UBAP1 KIFC2 CDT1 EIF4E
SDC3 AMPD2 PPP1R8 YWHAG MIR210HG PUM1 CSAG1 ZNF316 SUGP2 SLC25A15 EXPH5 RTL10 BCL7B TBC1D14 DPH7 PIM2 APOBR ST3GAL2 CHFR SPATS2 RTN3 LRIG2 SLC45A4 FBXL3 ATXN7L3
INPP5A ZFAND6 ARL15 MICALL2 MIR142HG KMT5A ANKRD17 ATG5 MTCL2 ZBTB35 LIME1 PPP4R1 NFRKB ZNF544 SUN1 CUL1 ATP13A3 TXNRD2 SLC39A4 C1orf159 CDC45 KCNIP2 SSBP3 LMBR1 ZBTB7A
ZMYND8 RTEL1 SIGMAR1 CSNK1D PDXK HDLBP PKMYT1 CEP72 SLC26A6 ZFPM1 TULP4 SON PGAP6 ZYX SRF PIM1 RIC8A TBCEL-TECTA SCRIB SMG7 ARHGEF1 TAF5L GOLGA2P5 RPS7 RAP1GAP
SZRD1 KDM3B LZTR1 TMEM98 CHD2 POLR2E CIC PPT2-EGFL8 TAP2 LRRC42 LIPE-AS1 RBPJ ARFGEF1 NDUFS7 ABCF2-H2BK1 DYNLL2 OR51B5 PTOV1 FBL CTBP1 SFSWAP NBEAL2 SEC24B SLC25A22 CREB3L2
BCAT2 IQSEC1 VIM-AS1 ZNF514 GMEB1 WDR45B PTGES3L-AARSD1 COMMD4 CDC42 TMEM161A QTGAL TM7SF2 MOB3A MICOS10-NBL1 TELO2 EGLN3 CFAP410 DHX33 DNM1 KMT2D DNAJB6 CSRNP2 MROH1 FGFR3 THRA
MMP17 ZFAND3 DERPC PUF60 CREBBP MDK RPL41 FMNL1-DT PRR5 JPT2 ASAP2 WIPF2 RANBP1 FASTKD4 RPS12 NACC2 ZNF84 RUNX1 HDAC7 TECR HNRNPK LRRC14 DNAJC5 RHBDL1 PTBP1
PPP1R14C PIAS4 KISS1R NCOA3 UBB YWHAZ PCSK6 SETD1B HNRNPUL2 KCTD15 ZFYVE19 SFMBT2 MIR4479 MSI2 NOXA1 UBR5 TGIF2-RAB5IF EDF1 PGRMC2 TANGO2 SAE1 NR6A1 LMNB2 EXOC5 DUSP11
RBX1 C16orf95 ADGRE5 SRSF4 PILRB CHASERR HK1 CD55 METRNL MSH6 NDUFB7 ZNF644 PAQR8 GAR1 XRN2 DDX17 BST2 ASH1L MARCHF7 B4GALNT4 RBM38 EOLA2-DT SLC4A2 DAB1 PCSK7
CORO7-PAM16 AFAP1-AS1 SPG7 HNRNPH1 SERHL2 H2BC15 C1QTNF12 PRAME PIK3CB PDCD10 TMOD1 MYL6 RFLNA DTNBP1 NAMPT ATP11A CCNY SART1 TNRC18 AKT2 PISD CIAO1 TMEM267 SKI EIF5A
ABO DHX34 MGAT3 AMD1 MSL1 NOP53 SERINC5 OBSCN CSDE1 APLP2 SDCCAG8 MAEA PPARGC1B FN3K FECH ZNF512B TET3 SRPK2 DDT SLC75A1 ZNF44 AHCYL2 NAP1L1 RPL36 RRM2
DLEU1 PDS5A RTEL1-TNFRSF6B OXSR1 PCGF3 TAOK1 SPPL2B MICAL3 MZT2B PBX2 MZT2A BRD2 CTCFL TRIM45 JAK1 ARPC1B KCNC3 SNX9 FADS1 VKORC1L1 CHST11 PFKFB3 ATXN10 COASY E4F1
ANAPC2 AUNIP FADS3 TNFRSF8 NOL10 NUDT14 VPS26C ABHD17A PHF19 LYL1 GOLGA2 SLC50A1 RPS13 HSF4 TTF1 ANKRD11 CSNK2A1 LMNB1 SPIRE1 RFX2 ZBTB4 SCRN2 ZC3H3 PPP6R2 GFOD1
ZNF428 RAI1 EPS8L1 LONP2 ACSF3 GMPPA RNF111 TUBB UBLCP1 FBH1 SERPINB6 SLC66A2 TMEM74B TMEM63A SPPL3 ATP8B2 ZC3HC1 BCL2L12 PEPD ATP2A1-AS1 ASL KLF16 PTPA ADD2 PLK1
RASGEF1A ESRRB DEDD ABCC4 SQSTM1 PTK2 GET4 QSOX2 UBE2S ZSWIM9 SMIM15-AS1 DOLPP1 ANKRD20A21P C19orf48P SACM1L ZC3H14 CCNG2 GIGYF1 SH3BP5 ZDHHC14 DCUN1D3 ZC3H12A MATR3 MAFG DNAJC6
CD81 HAUS8 GNAQ ATAD3A FASTK SLC9D1 CFAP20 KRIT1 CCDC57 SNORD88B APH1A CLK2 ATOSA IVNS1ABP LAMTOR4 RSKR CXXC5 ZNF467 ABCB8 DCUN1D2 NIBAN2 PLCB3 YTHDF2 SPTSSA ARHGAP5
SREBF1 PXMP4 IPO13 SEPTIN6 FDXR MAP2K2 MEF2D FURIN FKBP2 MTA1 STAG3L5P-PVRIG2P-PILRB FERMT3 ARHGAP4 DUS1L HIGD1A LINC01118 MIB2 GRAMD1A LASP1 TOR1A CAPN15 SCMH1 MEF2A CCDC8 HNRNPA3
RILPL1 RAB1A ZFYVE28 FOXK1 AGPAT3 ROR2 KIFC1 FBXW2 ARHGAP27P1-BPTFP1-KPNA2P3 EIF4B DDX39A PKN3 KIF3B NPHP4 NR2C2 USP47 ANO9 RBM33 KMT5C AURKAIP1 POLR1A KLF9 GAS6 GNA11 LUZP1
PPP1CC BAHCC1 PRMT1 CLTC KLHL26 MAP4K4 ANKMY1 CLIC1 SMARCC1 ACTR2 MIR4435-2HG DGCR2 ACTR3 PABIR2 VPS8 PCF11 EMC10 PPP2R5C DGKZ DLG4 AGPAT4 TNFRSF12A TCF3 TMEM14B PPP1R12C
DNLZ DIAPH1 AGL CELF1 ATF2 KCNN4 ATXN2L TFCP2 SLC1A5 TMEM183A MAP3K20 AGRN CNNM4 ABHD16A RNF182 HUWE1 ZEB2 ACTG1 FAM120B BCS1L SRP14-DT KLC2 HJURP PTPN7 EFHC1
NFE2L1 DRC8 ZNF598 IGF2BP2 HBE1 KCNH2 SUMO1 ZNF200 DDX3X ENSA STIP1 SRM KLF10 MADD UBAC1 BAZ1B PLXNB1 C19orf12 NCOA6 LINC01524 KBTBD2 INAFM1 TM4SF19-DYNLT2B PSMC4 DYNC2I1
TNS2-AS1 LRRC56 TVP23C-CDRT4 BCR CLIC4 LIN54 TCF25 WDR82 FUS BICRAL AHCY LCAT BAP1 SMOC2 BAZ2A SSBP2 ATRX PALS2 PRKCA DDR1 SSBP4 ADCY7 ZNF160 H2AZ1 TSPOAP1
WNT5B ATP6V0C TMC6 SPTB PIEZO1 RAB4B-EGLN2 FANCC POLE AP5Z1 RNF24 KLF13 ZNF707 DYNLT2B TMEM120B SH2B3 LINC02476 ITGB1 LSM7 CCNT1 IMMP2L PKP3 ANXA2 INPP5E VPS28 MLLT1
YTHDF3 HEXIM2-AS1 PAK4 CORO1C GOLGA3 LARP4 WAC ARID1B CAPN12 PIP5K1C KAT2B DLEU2 TSNARE1 SEPTIN9 STAT5B CNTROB TPTEP1 RAB40C BRSK1 LDLR RAB4A ZNF768 BLVRB ZBTB1 PIP4K2A
TPGS1 PABPN1 TGIF2 MZF1 LINC01089 ZSCAN5A KAT2A TSC2 MAPK12 PTTG1IP P2RY11 TBC1D22A CNIH3 CPSF1 JUN ABT1 CZIB DHRSX SENP1 KCMF1 ANKS6 SNHG22 SYNCRIP LZTS2 POTEE
OGFOD3 HNRNPA1 PUDP SESN3 BSG LRP8 DDN C22orf39 PKNOX1 BICRA MAP4 PLA2G6 EIPR1 PPFIA1 TRAPPC10 TFR2 NCOA2 ZCCHC7 HNRNPUL2-BSCL2 RAP2C NELFB RERE HBG2 FAM89A HTT
TUBGCP6 RER1 RAB35 GLG1 PKN1 GALE BZW1 ARHGAP22 KIF2A ATP1A1 SMG5 AEBP2 CTDSP1 NBAS PRKAR1B ELOVL5 TRMT2A NEURL4 CASC3 PDIA5 GNPTG HOXB9 PLEKHA2 SKIL STAT6
MIR210 CLEC11A ZNF664 FAM117A SHKBP1 BAX SELENOO ULK1 LUC7L2 DYRK1A TSPAN17 UBE2G2 TONSL HMGCS1 COPS5 CEP192 ST20 RALGDS POMGNT2 ATN1 BNIP3L GNB1L PAM16 TMEM129 CSNK1G3
MED15 NUCKS1 EP400P1 MIR17HG NSD2 EPB41 SLC7A6 TC2N UNKL TRPM4 MIR7112 CCDC47 MYO1D RBM14 PDE4A ZFPL1 GNAI2 ESS2 ZSCAN9 ITGA5 PGGHG SLC9A1 FGFRL1 IER2 RBM10
LINC00106 NDUFA10 IKZF1 CYREN NFATC2 CCDC61 SAP130 LRPAP1 ACTN4 TVP23C WWP1 AKT1S1 PPP1CB IQGAP3 FTCD BABAM2 FHIP1B TNKS CEP170B TPM4 CLCF1 LINC01169 KDM4B TPTEP2-CSNK1E TIPARP
EHMT1 PTP4A2 B4GALT5 PHF2 WDR59 PAXIP1-DT NUS1 TSC22D4 MIR3681HG SLC25A36 PUS1 DNAJC11 RASA3-IT1 CSNK1G2 PHPT1 PKD1P3 ADGRB3-DT PRPF3 POLR2C FKBP8 OTUD7B SNUPN USP54 KRT19 JAG2
APBA2 UBE4B POLD1 STK25 LRCH4 UGP2 ANKRD18B USP32 GTPBP6 PRR12 CYC1 CCDC144NL-AS1 CCDC144NL PLOD1 ZNF24 THUMPD3-AS1 PPIA MAD1L1 CD63 MGAT1 ZFP91-CNTF DHX9 DHRS3 ARVCF KDM3A
STRN4 ATG2A ERF IGF2BP1 STX4 AFG3L1P INPPL1 ZNF148 GALNT2 TRIM25 KAZN TENT4B NAXD SLC27A5 ESRRA CYBA PCBP2 GAK CCHCR1 EHMT2 PFN1 ZNF587 PEX26 LAMA5 HNRNPF
ST3GAL3 ENKD1 SS18L1 KDELR1 COPG2 NIT1 LINC01087 PPAN-P2RY11 WBP2 LINC00470 FAM3C NPM1 ANGPT1 D2HGDH CCDC26 JARID2 POLG GDPD5 XPOT HIC2 HDGF TRAF4 TOM1 NAB1 SAMD4B
CLTCL1 MDM4 SH3YL1 NME4 TAF1C TAL1 BRCA1 ZBTB12 ANKRD28 TFPT NOL3 SLC37A3 ERMARD OMA1 PCMTD1 NSMF DCAF15 PSME4 LARP4B PSTPIP2 ASXL1 SEPTIN5 MACROD1 IGF2BP3 TMEM161B-DT
PITPNA MTF2 LINC02878 REPIN1 FAM76B UBP1 CTBP2 BUD23 MYC SIN3A SLC2A1-DT LINC00205 BAG6 PSMB7 MBOAT7 SNRNP70 ABCF2 LINC00482 CPLANE2 KLHL17 ARFRP1 DMPK SURF1 RPTOR LRRC41
YIF1B ALAS2 PLEKHJ1 RBM14-RBM4 TEN1-CDK3 GFOD3P SRSF6 DYNC2I2 GTPBP2 MED1 PLXNB3-AS1 ARF1 TBCD TERF2 MLF1 MARCHF6 PI4KA SIRT5 REXO1 FANCL VCL MICOS10 JADE2 DIDO1 PSMD13
WTAP NUMB ABHD5 MRPL14 SDF4 TRIP10 PRKCB DCUN1D4 ARPC5L EIF4A1 NR1H2 DGKH RHOF POGZ MAPK11 NUP210 TNIK ARHGAP35 TRAPPC9 SUPT5H DNMT3B RHOC LSS TNK2 GALM
GNGT1 MORF4L1 KDM5B FAH RASA3 POM121 UBE3A MCCC2 KIAA0513 SBNO2 DHX30 CYTH1 CDK16 CPAP DAZAP1 UVSSA LINC02860 TXN TSPAN4 TMCC1 TOLLIP AP2A1 GAPVD1 CHTF18 LIG1
MCPH1-AS1 NME3 IGFL2-AS1 CDC73 RANBP3 POLR2H LINC01287 PPFIA3 DNAJC1 ANKFY1 ZNF775 SINHCAF EGLN2 CDC42BPA ABCA2 ACTB TBCEL PDPR2P SNAPC3 HIRA MIR497HG LDB1 TMUB1 PHF1 FLNC
ANK1 CALM2 ABL2 UPF3A ABCA7 NFIC SAMSN1 TAF10 BLTP2 TPST2 GUK1 ANP32B EGFL8 PCNX3 EGFL7 USP12 MGRN1 CHCHD6 INO80E LMF2 FLVCR1 GNAS BTF3 MAPK8IP3 LINC01311
STXBP5 BCL2L2-PABPN1 MARK4 LINC02320 KCNJ6 NEK7 ZNF638 NPM3 CPSF7 TMEM259 SERTAD3 MAP2K7 CHID1 SEC62 HECTD4 ELF2 CLOCK PAXIP1 NABP2 QSER1 GIPR GINS2 CSNK1E CDK3 RHEB
LINC02887 PRKD2 TAF15 GLUL ADGRL1 CBX8 DBNDD1 HOXB4 RPIA UBE2Q1 BTAF1 DNM2 NCKAP1 PAK2 ZC3H8 SH3GLB2 GARRE1 DLG1 RAC2 SNRPA CRLF3 PCSK9 USP20 RIPOR3 RCOR3
THOP1 CERT1 VARS1 PDCD6 MED22 MUC20-OT1 BCORL1 INTS15 INO80 BRD4 NAT10 OGT MYDGF ST20-MTHFS SAMM50 DVL1 C21orf58 TYK2 DDAH2 FMC1-LUC7L2 HOXB7 SCAF1 HDAC6 MIDEAS CSTPP1
BANP KCNAB2 CENPM STRBP CFD PRSS21 MIR3667HG CAMKK2 GNA15-DT FOXRED1 ARHGDIA PPAN C11orf24 GATD1 C5orf15 DUS3L PITX1 GALNS ZKSCAN2-DT AKAP11 EME2 UBE2K RING1 FDPS ZBTB5
PRIMPOL PCNP SUDS3 SETD5 YTHDC1 HSP90AA1 MIDN LINC01237 ERCC2 ARPC4-TTLL3 FRS2 ATG7 C3 MFSD12 ASIC4 PLXNA1 PRPS1 TRIM56 BCL2L1 STMN1 EHBP1L1 MLLT10 AHDC1 BCOR HNRNPH3
PPIL2 FNDC3B GPR108 CCDC106 EIF6 C2CD2 MYLIP BCL2L2 COPB1 FBXW4 NACC1 POLA1 TAB2 RREB1 MBD1 ANKRD52 ERI2 DDX54 SEMA4C KAT6A DTX2P1 TCF20 LSM14B ACO2 NCAPG2
XRCC3 CBX4 MEPCE KHSRP PTP4A3 XAB2 CLEC16A LYN DHTKD1 SHLD2 LCP2 CIZ1 THRB LMO4 BOP1 U2AF2 WAPL CAMSAP1 FBRSL1 EML2 WDR4 VEGFB TRADD FUBP3 PPP1R12A
PCGF3-AS1 C10orf88 LTBP4 FAR2P4 ANKRD20A18P TMEM33 SNAI3-AS1 CCDC9 JOSD1 PPM1A SLC39A7 HCN3 AP3B1 TRIM11 PHF2P2 ATP9B DEAF1 WDR37 PGS1 PIGQ AGFG1 MAPK1 MELTF-AS1 NAB2 C1QBP
SMYD3 CDC16 SMAP2 ZFP91 CC2D1A SNX8 TNPO2 UCKL1 AHNAK TOP6BL GGPS1 FCHO1 GALNT7 ERI3 NUCB1 CORO7 LINC01418 DENND4A ANKS1A ZNF207 MXI1 XRCC2 MSH5-SAPCD1 DGLUCY SPINDOC
PDIA3 PACSIN2 ARHGAP19 LMAN2 LAS1L LINC02882 BBC3 FAM178B GCDH STAT5A MRPS2 SMAD3 FBXL18 PLXNA3 RPL22 GOSR1 PTPN12 BMP1 OPLAH TNNT1 BCAN-AS2 SSX2IP CLPX SOCS5 SLC8B1
HOXB8 EHBP1 OGDH COMT TSPAN32 USP49 PPM1F MIR29B2CHG PLCXD1 MCM3AP-AS1 TEAD2 JADE3 GABPB2 RCC2 SLC29A2 GPSM1 PHF10 UBR3 SNAPC4 ARF3 CYTH3 TLK1 DOCK11 PEX5 IMPDH1
EEIG1 ATG4B TTC7B AKAP17A APEH GTF2IRD1 FIS1 OGFOD2 TAF4 TRIP12 TAF1 CEP350 CYBRD1 DEF8 HMGCR STEAP1B RNF213 AARSD1 MICAL2 ZNF175 GGA2 STAU2 MLH1 DRC4 ITPA
AMFR AP2A2 CERCAM GRAMD4 TRRAP SLC19A1 TRIM28 HS2ST1 ZNF425 EIF3B CUX1 CALML4 NFATC3 AGAP3 NDUFB2 OAZ1 NOM1 ZNF609 ZFYVE9 E2F3 TMEM242 CTSH ZFX HSP90AB1 CDC42SE1
SPOPL ACAP3 KMT2C HNRNPA0 MAPK3 VEGFA ZNF706 SMDT1 MTCH1 ANKRD12 UAP1 CENPB PPIG C1orf35 CLUH SSX3 PPP6R3 FLOT2 RAVER1 HNRNPUL1 VAV1 LRRFIP2 AMPD3 MFGE8 SND1
CDC42SE2 ALG12 ATAD3B ATXN2 DAXX CSPP1 PPP1R42 SIK3 YY1AP1 PPFIA4 ICAM5 IRF3 FPGS ZNF580 NOTCH1 POU2F1 PNPLA2 ZNF57 WDR43 BAHD1 SAMD4A GABRE DENND4B JMJD1C MICA
R3HDM2 COL18A1 NAPA CHD1 GYPC DENND1A CMIP GABBR1 ALDH16A1 UBE2J2 ZNF581 TLE5 SLC66A1 PGP DUT CCT6A3P HNRNPU NET1 VPS13C SNX12 HYOU1 LBR ZBTB45 PKD1P6-NPIPP1 PPP1R37
CLN6 SGMS1 INTS11 HEXIM1 PPP2R2A MSL2 HOXB-AS1 KPNB1-DT KSR1 HDDC2 SENP3-EIF4A1 MAN2C1 BRI3 PDCD6-AHRR WDR5 ZBTB2 GNB1 NARF PRPF19 HPCAL1 SLC71A3P PDZD8 PSAT1 PPP1R3E PKP4
POLA2 CAVIN1 ARID1A TAOK3 NFE2L2 ESYT2 SLC38A4-AS1 KHNYN MELTF SLC25A28 FBXW4P1 TMEM164 LRRC8D ZMIZ1 COLGALT1 STK24 CBX1 ST6GAL1 DIPK1B B3GALT1-AS1 GATD1-DT KCNQ1OT1 TEDC1 NUP50 NPIPA1
SCAP ANO10 SRSF5 R3HDM4 SPN PLCL1 PCNT RBM27 TIMM13 TICRR NCLN FHL2 CALM1 EZH2 TARDBP NEDD4L MSH5 ODF2 ARAP1 PUM2 HK2 MINK1 NBL1 LRP5L ADAMTS14
KMT2E-AS1 FBXO46 EMP3 STXBP2 NUDT16L1 PRKCI SAMD1 HBP1 ARMC6 RPS21 LRP5 COQ8A LINC02456 TMEM9 TATDN2 CTSD PRMT7 EPN1 NOC2L SQLE PRPF38B PLBD2 CRAMP1 CTTN PHF23
CROCCP2 RACK1 ILRUN ZBTB17 RNF126 MRPS25 PFKFB4 DOCK8 DDX5 PLXNB2 KRT8 ZC3H7B LMTK3 PTPRVP NDST1 PKD1P6 UBXN7 RPA2 PIGG PRR14 UBALD1 PDAP1 GPR137 NCOR2 CNTRL
ZNF436-AS1 CPNE7 SELENON MYADM GRK6 LINC01029 HNRNPDL DNAAF3-AS1 HCG18 CARM1 POFUT2 TUBB4B CCM2 NUDCD3 CNOT2 MKNK2 SMAD4 MAN2A2 MBTD1 AGAP1 SEC63 XXYLT1 ADARB1 SACK1H ZNF384
THAP4 RNASEH1 RAC3 WDR6 DPH1 GAN HDAC10 TRAF7 MCL1 F11-AS1 EZH1 ZNF146 MKLN1 TRIM52-AS1 ADD1 DTX2P1-UPK3BP1-PMS2P11 PAX8-AS1 SLC6A8 DDX56 LENG8 MAPRE3 TXLNG LINC00174 CDK4 TNFRSF1B
MPC1 RAB11FIP3 HOXB3 PFDN6 FOXK2 PRSS16 EEF1D CTNNB1 INTS1 PLEKHB2 GATA1 DDX59-AS1 ASMTL YWHAE RPS11 C19orf25 ITGA2B BRD9 KCTD9 RRP36 NOL4L MTG2 LINC00689 TRIM65 CDYL
CDK19 ISYNA1 ZNF385A PFKFB2 SMARCD1 GPX4 HOXB2 PNKP C6orf47 MYO18A MED12 GRAP2 MBD2 GRB10 NUFIP2 SIN3B CHMP4B CRTC2 ZNF787 YY1-DT AP3D1

RNA-binding protein and cell line: GTF2F1 K562
